Organism: Homo sapiens
Source: ChEA3 tissue library, brain
Content: genes co-expressed with the factor in samples of this tissue

Co-expressed genes (300):
OR2L5, NDUFA5P10, RTEL1P1, PDZK1IP1, AL596220.1, CTD-2146O16.1, TBX21, RPL7AP28, RP11-325L12.5, SLC22A24, UNC80, IMPDH1P11, CSMD1, ATXN3, DLGAP2, DPY19L2P5, RP11-10G15.4, USP17L11, SLC22A8, C4orf50, JAKMIP3, PCLO, USP17L24, USP17L25, USP17L26,
FMN1, NOPCHAP1, RP11-118G23.4, FAM153B, TTN, AL365181.1, FAM241A, RP13-36G14.3, BLOC1S6, AP000769.1, ANKRD30BL, MUC6, KIAA1328, TMEM45A, CACNA1B, MMD2, CACNA1C, USP17L2, ZDHHC11B, MTUS2, SBF1P1, CCDC144A, PM20D1, ADAM32, ATP9B,
RP11-146D12.6, RP11-327I22.3, KCNB1, RP6-60B16.1, CCDC144BP, RP5-926E3.1, MAGI2, AC000041.8, AC026369.1, RP11-216M21.1, CHD5, FAM153A, A3GALT2, NEDD4, SZT2, SNX18P4, R3HDM1, SYNE1, GOLGA8A, HYDIN2, NTRK3, DPY19L2P1, RP11-434C1.5, GPS2P2, TBC1D8B,
RP1-130L23.1, KALRN, RYR2, SNX18P8, EPB41L2, ERC2, ZBBX, DMD, MLIP, CFLAR, TNRC18P1, CIT, AC073476.1, LRFN5, CCPG1, CACNA1D, KRTAP5-1, TRANK1, GXYLT1P3, MIPOL1, RPAP2, F8A2, NRG3, STXBP5L, KYNU,
FRK, SMG1P3, SLC4A10, CH17-472G23.4, B4GALNT2, RIMS2, AP000438.4, RP11-556G22.1, SULT1B1, KPNA5, DMAC1P1, SOD2, COL24A1, CTB-127M13.1, ADAMTSL3, FBXO15, MFAP1P1, ADGRB3, FSIP2, SMLR1, TSPYL2, FAM228B, XAF1, OTOGL, NPIPB5,
GOLGA8B, HADHAP1, LRRK1, WDPCP, TMEM212, IQCJ, CACNA1E, LRRC7, RP11-536C10.3, ANKRD24, KCNMA1, GRIA2, AHI1, LRRC53, DNAH1, ODF2L, PPFIA2, CCDC125, NUDT19P5, SPTBN4, KCNS2, SMG1P1, PRSS51, GRM5, SOAT2,
ERICH3, CSMD3, MCF2L2, GRM7, FABP9, SCN8A, KSR2, GRIK2, RP11-568G11.5, LRP1B, FAM135B, PLCB1, SFT2D2, HLA-DQA1, CFAP54, CHCHD3P2, CFAP119, RAMP3, ACOT11, ZNF471, GPR61, MORC4, KCTD16, AC006427.2, BDP1,
UBE3A, KCTD10P1, CACNA2D3, RP11-652G5.2, SPATA31F1, YJEFN3, SFTPC, GRIN2B, SMG1, RP11-185J20.2, JAKMIP1, KCNH1, CDH9, FAM47A, MTND6P6, DENND3, PDE4DIP, ANKRD36, UHRF2P1, ABCA5, AC007875.2, ASTN2, HERC1, RFPL4A, TCP10L2,
INTU, NAV3, CFAP46, CACNB4, GARNL3, RIMBP2, ANKS1B, TMEM132B, DOCK3, PCDHGB5, ANKRD20A5P, SAMD12, ABCA6, CCNL2P1, PCNT, AAK1, RORB, CYB5R4, MTND1P16, USP17L7, RP11-758N13.3, USP17L22, MRTFB, SMG1P7, ZNF483,
SCN2A, REL, ANKRD36BP2, SNX18P3, NFAT5, DUSP8P5, KCNT1, NRXN1, TRIM9, ARHGAP26, MDN1, LMO7, ZFP57, AJAP1, FAM90A20, CNTN3, PDZD2, EPHA6, AC068279.3, GRIA3, CACNG8, OR13J1, RNPC3, PKNOX2, AC073091.2,
ERVW-1, SCN1A, PPFIBP1, MDGA2, CCDC136, KCNJ6, AMMECR1LP1, GLRA3, ABCA9, ZSCAN30, FAM90A1, FAAH, OR2L3, MYLK3, CHADL, HRH2, AC004945.1, FAM153CP, MICAL3, HECW1, RBPMS2P1, AC109344.1, FLRT2, RP11-797H7.1, PCDH9,
ANKRD20A3P, CTAGE6, TSPOAP1, CATSPER2, ANKRD26P3, ADCY2, VPS13C, SHISA9, CDKL5, CCDC180, ABCA10, LOXHD1, VPS13D, KLRD1, CPNE7, AL023806.1, SGIP1, TIGD1, HTR1F, NEGR1, DLG2, PEAK1, HECW2, RGPD8, GOLGA8N

Transcription factor: GCM2 (GCM transcription factor 2)
